GO term: translation initiation complex
Species: Caenorhabditis elegans
Database: Gene Ontology annotations
Description: A ribonucleoprotein complex that contains a ribosome, mRNA, and initiator tRNA; the functional ribosome is at the AUG, with the methionyl/formyl-methionyl-tRNA positioned at the P site.
Identifier: GO:0070992
Parent terms: is a ribonucleoprotein complex; part of cytoplasm
Aspect: cellular component
Evidence codes: NAS non-traceable author statement

Genes annotated directly (2):
- ife-3 (Eukaryotic translation initiation factor 4E-3): part of, NAS PMID:26294658
- mxt-1 (Eukaryotic translation initiation factor 4E-binding protein Mextli homolog): part of, NAS PMID:26294658
